GO term: metal ion sequestering activity
Species: Homo sapiens
Database: Gene Ontology annotations
Description: Binding to a metal ion to prevent it from interacting with other partners or to inhibit its localization to the area of the cell or complex where it is active.
Identifier: GO:0140487
Parent terms: is a molecular sequestering activity
Child terms with annotated genes: calcium ion sequestering activity (3); iron ion sequestering activity (3); zinc ion sequestering activity (2)
Aspect: molecular function
Evidence codes: IEA electronic annotation

Genes annotated directly (1):
- MYT1L (myelin transcription factor 1 like): enables, IEA

Further genes annotated to more specific terms (8):
- S100A7 (S100 calcium binding protein A7)
- CASQ2 (calsequestrin 2)
- LCN2 (lipocalin 2)
- NAGLU (N-acetyl-alpha-glucosaminidase)
- HRC (histidine rich calcium binding protein)
- CASQ1 (calsequestrin 1)
- SLC39A4 (solute carrier family 39 member 4)
- FTH1 (ferritin heavy chain 1)
